Organism: Rattus norvegicus
Source: PANTHER Pathway, Enrichment Map gene sets
Note: members projected from human orthologs

Genes (5):
- Ada (adenosine deaminase)
- Hprt1 (hypoxanthine phosphoribosyltransferase 1)
- Pnp (purine nucleoside phosphorylase)
- Prtfdc1 (phosphoribosyl transferase domain containing 1)
- Xdh (xanthine dehydrogenase)

Pathway: Adenine and hypoxanthine salvage pathway
Identifier: P02723
